# enoyl-CoA hydratase activity

Organism: Pseudomonas aeruginosa PAO1
Source: Gene Ontology annotations
Aspect: molecular function
Evidence codes: IBA biological aspect of ancestor; IEA electronic annotation

Catalysis of the reaction: a 3-hydroxy-fatty acyl-CoA = a enoyl-CoA + H2O. This reaction usually occurs in the reverse direction, leading to the reduction of the double bound of enoyl-CoA in position 2 or 3. Specific reactions catalyzed include: a 4-saturated-(3S)-3-hydroxyacyl-CoA = a (3E)-enoyl-CoA + H2O and a (3S)-3-hydroxyacyl-CoA = a (2E)-enoyl-CoA + H2O.

Genes annotated directly (5):
- PA1018 (hypothetical protein): enables, IEA
- PA1737 (3-hydroxyacyl-CoA dehydrogenase): enables, IBA
- fadB: enables, IEA; IBA
- PA1023 (short-chain dehydrogenase): enables, IBA
- PA3427 (short-chain dehydrogenase): enables, IBA

Further genes annotated to more specific terms (1):
PA4015

Identifier: GO:0004300
Synonyms: 3-hydroxy-fatty acyl-CoA dehydratase; 3-hydroxyacyl-CoA dehydratase; short-chain enoyl-CoA hydratase activity
Parent terms: is a hydro-lyase activity
Child terms with annotated genes: 3-hydroxyacyl-CoA dehydratase activity (2)
